organ system benign neoplasm
Mus musculus, Alliance of Genome Resources disease annotations

A benign neoplasm that is classified by the organ system from which it is arising from.

Identifier: DOID:0060085
Parent terms: is a benign neoplasm; is a Neoplasms by Site
Child terms with annotated genes: respiratory system benign neoplasm (17); reproductive organ benign neoplasm (32); gastrointestinal system benign neoplasm (202); endocrine organ benign neoplasm (74); cardiovascular organ benign neoplasm (74); thoracic benign neoplasm (2); musculoskeletal system benign neoplasm (72); nervous system benign neoplasm (58); integumentary system benign neoplasm (56); urinary system benign neoplasm (3)
Further genes annotated only to more specific terms: 429
Evidence codes: IEA electronic annotation

Associated genes (2):
- Lats1 (large tumor suppressor): implicated via orthology, IEA based on LATS1 (Hsa)
- Lats2 (large tumor suppressor 2): implicated via orthology, IEA based on LATS2 (Hsa)
